PKMYT1
Homo sapiens, Harmonizome dataset PhosphoSitePlus Substrates of Kinases

protein kinase, membrane associated tyrosine/threonine 1. This gene encodes a member of the serine/threonine protein kinase family. The encoded protein is a membrane-associated kinase that negatively regulates the G2/M transition of the cell cycle by phosphorylating and inactivating cyclin-dependent kinase 1. The activity of the encoded protein is regulated by polo-like kinase 1. Alternatively spliced transcript variants encoding multiple isoforms have been observed for this gene. [provided by RefSeq, May 2012] (NCBI Entrez Gene Database, 9088)

Link: http://www.ncbi.nlm.nih.gov/gene/9088
Set type: kinase
Association: substrate-kinase associations from low-throughput or high-throughput phosphoproteomics data
Measurement: association by data aggregation

Genes (1):
- CDK1 (cyclin dependent kinase 1)
